Impaired toe-walking ability
Homo sapiens, Human Phenotype Ontology gene annotations

Difficulty or reduced ability to walk on toes. Toe-walking can be tested as a part of the neurological examination. Foot plantar flexion weakness leads to difficulties in walking on toes.

Identifier: HP:0034052
Parent terms: is a Gait disturbance

Genes with this phenotype in their diseases (3):
- ARHGAP19 (Rho GTPase activating protein 19): Charcot-Marie-Tooth disease type 2KK (OMIM:621466, 1/1)
- DARS2 (aspartyl-tRNA synthetase 2, mitochondrial): Charcot-Marie-tooth disease axonal type 2LL (OMIM:621485, 2/2)
- PTCRA (pre T cell antigen receptor alpha): immunodeficiency 126, susceptibility to (OMIM:620931, 1/1)
